Gene set: Achromatopsia 3
Species: Homo sapiens
Database: Enrichr library Rare Diseases AutoRIF ARCHS4 Predictions
Set type: genes associated with a disease
Resource: https://amp.pharm.mssm.edu/geneshot/

Genes (200):
ABCA6, ABCA9, ABCC6, AC008072.1, ACOT11, ACSBG1, ACSL6, ACSM2A, ACSM2B, ADAM32, ADAMTSL3, AKR1B15, AL023806.1, ALDH1L1, ALDH2, ALG11, ALPK1, AP002962.1, AP4S1, APOL4, ARHGAP28, ASB3, ASB4, ASPA, ATP10B,
ATP5F1AP10, ATP9B, B4GALNT2, BCO1, BEND6, C12orf76, C4BPB, CCDC122, CCDC125, CCDC144A, CCDC169, CCDC30, CCL16, CDKL5, CECR7, CFAP69, CLIP1, CLMN, CLN5, CPN2, CYB5R4, CYB5R5, CYP3A5, CYP46A1, CYP4F11,
DDHD1, DNM1P51, DRC7, DYNAP, EFCAB12, EFCAB3, EFCAB6, EPB41L4A, EPPIN, ERVW-1, EYS, FAM153B, FAM228B, FAM241A, FAM47E, FBXO15, FGF13, FMO5, FOXL2NB, FRK, FRRS1L, FSIP2, GHR, GLIPR1L2, GLYATL1,
GNAT1, GOLGA2P5, GSG1, GSTO2, GTF2IP7, HCN1, HELB, HLA-L, HSD17B2, HTN1, HTN3, HTRA4, IGFL4, IMPG1, IMPG2, INO80C, INTU, IQCF3, KALRN, KCNE4, KCNJ5, KCNV1, KIAA1328, KIAA2012, KYNU,
LDHAL6CP, LHFPL5, LINC02898, MAOB, MBD5, MCF2L2, MFAP3L, MIPOL1, MTRFR, MYLK3, MYORG, NOPCHAP1, NPFFR1, NXNL2, ODF2L, OLA1P3, PCARE, PCDHGA8, PDE4DIP, PDE6A, PGBD2, PKD1L2, PLA2G4C, PLIN5, POTEC,
PRDM7, PTPN3, RBP3, RCVRN, RDH16, RGR, RHO, RILPL1, RLBP1, RP11-10O17.1, RP11-153M7.3, RP11-307A17.2, RP11-453N18.1, RP11-455G16.1, RP11-526A4.1, RP11-536C10.3, RP11-568K15.1, RP11-749H20.3, RP5-1000K24.2, RP5-1063M23.3, RPAP2, RPS6KL1, SCART1, SCD5, SEC14L5,
SERPINA10, SHISA9, SLC14A2, SLC1A6, SLC22A25, SLC27A1, SLC27A5, SLC6A20, SPATA6L, SPTLC3, SRD5A1, STARD8, SULT1B1, SULT1C5P, SZT2, TBC1D8, TCAF2, TCF23, TCTN1, TEX35, TEX9, TIGD1, TMEM182, TMEM212, TMEM45A,
TMT1A, TOGARAM2, TPH2, TPRXL, TRAPPC3L, TTC34, TTC39B, TTC7B, UGT1A1, UNC13C, UNC80, USH2A, UTS2B, WFDC1, WHAMMP3, WTIP, ZC3H11D, ZNF233, ZNF280D, ZNF365, ZNF37A, ZNF37BP, ZNF471, ZNF670-ZNF695, ZNF780A
